transmembrane receptor protein serine/threonine kinase activity
Homo sapiens, Harmonizome dataset GO Molecular Function Annotations 2023

Combining with a signal and transmitting the signal from one side of the membrane to the other to initiate a change in cell activity by catalysis of the reaction: ATP protein serine = ADP + protein serine phosphate, and ATP + protein threonine = ADP + protein threonine phosphate. (Gene Ontology, GO_0004675)

Link: http://amigo.geneontology.org/amigo/term/GO:0004675
Set type: molecular function
Association: gene-molecular function associations from curated gene annotations
Measurement: association by literature curation

Genes (16):
- ACVR1 (activin A receptor type 1)
- ACVR1B (activin A receptor type 1B)
- ACVR2A (activin A receptor type 2A)
- ACVR2B (activin A receptor type 2B)
- ACVRL1 (activin A receptor like type 1)
- AMHR2 (anti-Mullerian hormone receptor type 2)
- BMPR1A (bone morphogenetic protein receptor type 1A)
- BMPR1B (bone morphogenetic protein receptor type 1B)
- BMPR2 (bone morphogenetic protein receptor type 2)
- HJV (hemojuvelin BMP co-receptor)
- LTBP1 (latent transforming growth factor beta binding protein 1)
- LTBP4 (latent transforming growth factor beta binding protein 4)
- SOSTDC1 (sclerostin domain containing 1)
- TGFBR1 (transforming growth factor beta receptor 1)
- TGFBR2 (transforming growth factor beta receptor 2)
- TGFBR3 (transforming growth factor beta receptor 3)
